PMC6324070 F3
Homo sapiens, Enrichr library PFOCR Pathways 2023

Study: PMC6324070
Set type: genes read from a pathway figure of a published paper
Resource: https://pfocr.wikipathways.org/

Genes (11):
- GRB2 (growth factor receptor bound protein 2)
- NF1 (neurofibromin 1)
- DAO (D-amino acid oxidase)
- SRF (serum response factor)
- EGF (epidermal growth factor)
- BRAF (B-Raf proto-oncogene, serine/threonine kinase)
- NRAS (NRAS proto-oncogene, GTPase)
- KIT (KIT proto-oncogene, receptor tyrosine kinase)
- EGFR (epidermal growth factor receptor)
- KITLG (KIT ligand)
- MPI (mannose phosphate isomerase)
